Organism: Homo sapiens
Source: Harmonizome dataset HMDB Metabolites of Enzymes
Set type: metabolite
Association: protein-metabolite associations by manual literature curation
Measurement: association by literature curation

Genes (34):
- PLB1 (phospholipase B1)
- CES1 (carboxylesterase 1)
- PNLIP (pancreatic lipase)
- APOC3 (apolipoprotein C3)
- MTTP (microsomal triglyceride transfer protein)
- APOA1 (apolipoprotein A1)
- MOGAT3 (monoacylglycerol O-acyltransferase 3)
- CPT1A (carnitine palmitoyltransferase 1A)
- P4HB (prolyl 4-hydroxylase subunit beta)
- MGLL (monoglyceride lipase)
- CEL (carboxyl ester lipase)
- DGAT1 (diacylglycerol O-acyltransferase 1)
- PNLIPRP1 (pancreatic lipase related protein 1)
- PNPLA4 (patatin like domain 4, phospholipase and triacylglycerol lipase)
- MOGAT1 (monoacylglycerol O-acyltransferase 1)
- LPL (lipoprotein lipase)
- CD36 (CD36 molecule (CD36 blood group))
- APOA5 (apolipoprotein A5)
- SLC27A1 (solute carrier family 27 member 1)
- CPT2 (carnitine palmitoyltransferase 2)
- CPT1B (carnitine palmitoyltransferase 1B)
- PNLIPRP2 (pancreatic lipase related protein 2 (gene/pseudogene))
- LIPC (lipase C, hepatic type)
- LIPG (lipase G, endothelial type)
- MOGAT2 (monoacylglycerol O-acyltransferase 2)
- DGAT2 (diacylglycerol O-acyltransferase 2)
- PNPLA3 (patatin like domain 3, 1-acylglycerol-3-phosphate O-acyltransferase)
- CETP (cholesteryl ester transfer protein)
- LIPE (lipase E, hormone sensitive type)
- APOB (apolipoprotein B)
- APOE (apolipoprotein E)
- LIPA (lipase A, lysosomal acid type)
- APOA4 (apolipoprotein A4)
- LIPF (lipase F, gastric type)

Set: TG(18:2(9Z,12Z)/22:2(13Z,16Z)/18:2(9Z,12Z))
Link: http://www.hmdb.ca/metabolites/HMDB52696
